circulatory system process
Danio rerio, ZFIN single-gene phenotypes, by affected structure or process

An organ system process carried out by any of the organs or tissues of the circulatory system. The circulatory system is an organ system that moves extracellular fluids to and from tissue within a multicellular organism.

Identifier: GO:0003013
Parent terms: is a system process
Child terms with annotated genes: heart process (371); vascular process in circulatory system (4); blood circulation (590)
Aspect: biological process
Further genes annotated only to more specific terms: 590

Genes whose perturbation gives this phenotype (2):
- pafah1b1b (platelet-activating factor acetylhydrolase 1b, regulatory subunit 1b): (disrupted) WT + MO1-pafah1b1b ZDB-PUB-090807-21
- pafah1b1a (platelet-activating factor acetylhydrolase 1b, regulatory subunit 1a): (disrupted) WT + MO1-pafah1b1a ZDB-PUB-090807-21; (disrupted) WT + MO2-pafah1b1a ZDB-PUB-090807-21
